Cell type: CD4+ T cell, Spleen
Species: Homo sapiens
Database: CellMarker 2.0
Cell Ontology: CL:0000624
Papers: scRNA-seq assessment of the human lung, spleen, and esophagus tissue stability after cold preservation. Genome biology 2020 (PMID 31892341) | geneBasis: an iterative approach for unsupervised selection of targeted gene panels from scRNA-seq. Genome biology 2021 (PMID 34872616)
Tissue: Spleen
Condition: normal

Marker genes (7):
- CD3D (CD3 delta subunit of T-cell receptor complex): experiment (PMID 34872616)
- CD3E (CD3 epsilon subunit of T-cell receptor complex): experiment (PMID 31892341, 34872616)
- CD4 (CD4 molecule): experiment (PMID 31892341, 34872616)
- CD8A (CD8 subunit alpha): experiment (PMID 31892341)
- IL32 (interleukin 32): experiment (PMID 34872616)
- IL7R (interleukin 7 receptor): experiment (PMID 34872616)
- TRAC (T cell receptor alpha constant): experiment (PMID 34872616)
